GO term: chondrocyte hypertrophy
Species: Homo sapiens
Database: Gene Ontology annotations
Description: The growth of a chondrocyte, where growth contributes to the progression of the chondrocyte over time.
Identifier: GO:0003415
Parent terms: is a developmental cell growth; part of chondrocyte development
Child terms with annotated genes: growth plate cartilage chondrocyte growth (3)
Aspect: biological process
Evidence codes: IEA electronic annotation; ISS sequence or structural similarity

Genes annotated directly (1):
- SOX9 (SRY-box transcription factor 9): involved in, ISS; IEA

Further genes annotated to more specific terms (2):
- CTDSPL2 (CTD small phosphatase like 2)
- RARG (retinoic acid receptor gamma)
